hypertrophic cardiomyopathy 7
Xenopus laevis, Alliance of Genome Resources disease annotations

A familial hypertrophic cardiomyopathy that has material basis in heterozygous mutation in the TNNI3 gene on chromosome 19q13.4.

Identifier: DOID:0110313
Synonyms: CMH7; familial hypertrophic cardiomyopathy 7
Parent terms: is a familial hypertrophic cardiomyopathy
Evidence codes: IEA electronic annotation

Associated genes (2):
- tnni3.L (troponin I3, cardiac type L homeolog): implicated via orthology, IEA based on TNNI3 (Hsa)
- tnni3.S (troponin I3, cardiac type S homeolog): implicated via orthology, IEA based on TNNI3 (Hsa)
